# pH reduction

Organism: Macaca mulatta
Source: Gene Ontology annotations
Aspect: biological process
Evidence codes: IEA electronic annotation

Any process that reduces the internal pH of an organism, part of an organism or a cell, corresponding to an increase in hydrogen ion concentration.

Genes annotated directly (1):
- ATP6V1B1 (ATPase H+ transporting V1 subunit B1): involved in, IEA

Identifier: GO:0045851
Synonyms: acidification
Parent terms: is a regulation of pH
